# extracellular matrix organization (GO:0030198)

Organism: Caenorhabditis elegans
Source: WormEnrichr library GO Biological Process AutoRIF
Set type: genes linked to the term through PubMed papers that mention both

Genes (30):
- adt-2 (A disintegrin and metalloproteinase with thrombospondin motifs adt-2;Peptidase M12B domain-containing protein)
- atn-1 (Alpha-actinin, sarcomeric)
- cdc-42 (Cell division control protein 42 homolog)
- dbl-1 (Protein dbl-1)
- deb-1 (Vinculin)
- egg-6 (Leucine-rich repeat-containing protein egg-6)
- galt-1 (Beta-1,4-galactosyltransferase galt-1)
- igdb-2 (Ig-like and fibronectin type-III domain-containing protein 2)
- let-4 (Leucine-rich repeat-containing protein let-4)
- let-653 (Protein let-653)
- madd-4 (Protein madd-4)
- mec-10 (Degenerin mec-10)
- mec-2 (Band 7 domain-containing protein;Mechanosensory protein 2)
- mec-4 (Degenerin mec-4)
- mec-5 (uncharacterized protein)
- mec-6 (Mechanosensory abnormality protein 6)
- mlt-2 (ANK_REP_REGION domain-containing protein)
- mlt-3 (SAM domain-containing protein)
- mlt-4 (ANK_REP_REGION domain-containing protein)
- nekl-2 (Serine/threonine-protein kinase nekl-2)
- nekl-3 (Serine/threonine-protein kinase nekl-3)
- pat-2 (Integrin alpha pat-2)
- pat-3 (Integrin beta pat-3)
- rol-6 (Cuticle collagen rol-6)
- sem-5 (Sex muscle abnormal protein 5)
- sid-3 (Tyrosine-protein kinase sid-3)
- tln-1 (FERM domain-containing protein;I/LWEQ domain-containing protein;Talin central domain-containing protein)
- tpst-1 (Protein-tyrosine sulfotransferase A)
- tpst-2 (Putative protein-tyrosine sulfotransferase)
- unc-54 (Myosin-4)
